GO term: membrane insertase activity
Species: Schizosaccharomyces pombe
Database: Gene Ontology annotations
Description: Binds transmembrane domain-containing proteins and mediates their integration into a membrane.
Identifier: GO:0032977
Parent terms: is a protein carrier activity
Aspect: molecular function
Evidence codes: EXP inferred from experiment; IBA biological aspect of ancestor; IC inferred by curator; IEA electronic annotation; IGI genetic interaction; IMP mutant phenotype; ISO sequence orthology; ISS sequence or structural similarity; TAS traceable author statement

Genes annotated directly (14):
- cox18 (protein Cox18): enables, IGI with SGD:S000003294 (has input cox2) PMID:16911509; IEA; IBA
- emc1 (protein Emc1): contributes to, ISS; IBA
- emc3 (protein Emc3): contributes to, EXP (has input ltc1) PMID:40124504; IBA
- emc6 (protein Emc6): contributes to, IBA
- emc7 (protein Emc7): contributes to, IC
- get1 (GET complex subunit Get1): enables, IC (part of tail-anchored membrane protein insertion into ER membrane)
- get2 (GET complex subunit Get2): contributes to, IBA | enables, IC (part of tail-anchored membrane protein insertion into ER membrane)
- mim1 (MIM complex subunit Mim1): contributes to, IMP (has input atg43; part of alpha helical protein insertion into mitochondrial outer membrane) PMID:33138913; IMP (has input tom70; part of alpha helical protein insertion into mitochondrial outer membrane) PMID:33138913
- mim2 (protein mim2): contributes to, IMP (has input atg43; part of alpha helical protein insertion into mitochondrial outer membrane) PMID:33138913; IMP (has input tom70; part of alpha helical protein insertion into mitochondrial outer membrane) PMID:33138913; IBA
- oca3 (TPR repeat-containing protein Oca3): contributes to, EXP (has input ltc1) PMID:40124504; IBA
- oxa101 (translocase Oxa101): enables, TAS (has input cox1) PMID:11250894; IEA; IBA
- oxa102 (translocase Oxa101): enables, IEA; IBA
- sam50 (sorting and assembly machinery complex subunit Sam50): enables, ISO
- tim23 (TIM23 translocase complex subunit Tim23): enables, ISO
